Organism: Homo sapiens
Source: DrugCentral

Targets (31):
- SIGMAR1 (sigma receptor chaperone 1): pKi 6.943; membrane receptor
- SCN3A (sodium voltage-gated channel alpha subunit 3): pIC50 5.27; ion channel
- CYP2D6 (cytochrome P450 family 2 subfamily D member 6 (gene/pseudogene)): pIC50 6.523; enzyme
- SLC22A1 (solute carrier family 22 member 1): pIC50 4.76; transporter
- GFER (growth factor, augmenter of liver regeneration): pAC50 5.89; enzyme
- SCN1A (sodium voltage-gated channel alpha subunit 1): pIC50 5.27; ion channel
- SLC6A4 (solute carrier family 6 member 4): pKi 7.337; transporter
- CHRM4 (cholinergic receptor muscarinic 4): pKi 7.377; gpcr
- ADRA1D (adrenoceptor alpha 1D): pKi 8.427; gpcr
- HTR2B (5-hydroxytryptamine receptor 2B): pKi 6.656; gpcr
- HTR2C (5-hydroxytryptamine receptor 2C): pKi 7.284; gpcr
- DRD3 (dopamine receptor D3): antagonist; pKi 6.799; gpcr
- DRD2 (dopamine receptor D2): antagonist; mechanism of action; pKi 6.704; gpcr
- ADRA2A (adrenoceptor alpha 2A): pKi 6.9; gpcr
- ADRA2C (adrenoceptor alpha 2C): pKi 7.432; gpcr
- CHRM1 (cholinergic receptor muscarinic 1): pKi 6.825; gpcr
- DRD1 (dopamine receptor D1): pKi 5.909; gpcr
- HTR2A (5-hydroxytryptamine receptor 2A): antagonist; mechanism of action; pKi 7.796; gpcr
- CHRM3 (cholinergic receptor muscarinic 3): pKi 7.056; gpcr
- HRH1 (histamine receptor H1): pKi 8.699; gpcr
- HTR6 (5-hydroxytryptamine receptor 6): pKi 6.896; gpcr
- CHRM2 (cholinergic receptor muscarinic 2): pKi 6.412; gpcr
- SCN2A (sodium voltage-gated channel alpha subunit 2): pIC50 5.27; ion channel
- SLC6A2 (solute carrier family 6 member 2): pKi 7.886; transporter
- HRH2 (histamine receptor H2): pKi 5.551; gpcr
- AOX1 (aldehyde oxidase 1): pIC50 5.796; enzyme
- HTR1A (5-hydroxytryptamine receptor 1A): pKi 5.529; gpcr
- ADRA1A (adrenoceptor alpha 1A): pKi 8.226; gpcr
- PRNP (prion protein (Kanno blood group)): pEC50 5.3; surface antigen
- CHRM5 (cholinergic receptor muscarinic 5): pKi 7.337; gpcr
- ADRA2B (adrenoceptor alpha 2B): pKi 6.5; gpcr

Compound: promazine
